# mitochondrial proton-transporting ATP synthase complex binding

Organism: Homo sapiens
Source: Gene Ontology annotations
Aspect: molecular function
Evidence codes: IDA direct assay

Binding to a mitochondrial proton-transporting ATP synthase complex.

Genes annotated directly (2):
- ATP5IF1 (ATP synthase inhibitory factor subunit 1): enables, IDA PMID:12110673
- TMEM70 (transmembrane protein 70): enables, IDA PMID:32275929

Identifier: GO:0140260
Parent terms: is a protein-containing complex binding
